Transcription factor: ASCL1 (achaete-scute family bHLH transcription factor 1)
Species: Homo sapiens
Database: ChEA3 tissue library, fibroblast
Content: genes co-expressed with the factor in samples of this tissue

Co-expressed genes (300):
RGS8 NXPH1 GOLGA7B SYNPR TRDC LIPG POU3F2 CHL1 CLEC18B POPDC1 RGS6 FABP7 SLC1A3 SOX21 MCHR1 ADGRL3 ALK RP11-534I8.1 ST8SIA5 GFAP GRIK3 NELL1 LAMP5 ADORA1 NPY5R
PARVG TRDV2 SEZ6L UNC5D CTNND2 CT476828.21 CT476828.5 MARVELD2 SPATA31D5P RBP1 RAD54L2 DEFB132 CRISP1 SLC25A18 DSPP RPSAP34 APOA5 MIOXP1 LACTBL1 BPIFB6 ITIH6 NLGN3 LOXHD1 DUX4L19 CYP2C19
ENTPD2 TLR12P CALCRL CICP13 UMOD OR5B19P GPR42 NLRP2B CST9 ZNF804B NWD2 PCDHA2 ZNF541 ATP1B2 CRB2 RPGRIP1 TRPC2 RP11-314A15.3 P2RY10BP LCN8 OR6C2 ENC1 OR5H1 SIGLEC12 HSD3BP2
AQP2 AHDC1 CD47 KRTAP9-12P AC068279.3 CHST5 NEUROD1 C3P1 KRT125P OTP ACTL9 TCP11X2 RP11-59D5__B.3 WNT3 GRK1 HORMAD2 KLF2P4 CICP20 ECM1P1 AC073055.2 CACNG2 CROCCP1 SUPT20HL2 KCNE4 RP11-815J4.5
BNIP3P41 NLRP6 FAM90A12 TRIM53AP PAX5 LPA FABP3P2 AC009299.4 MROH4P PRAMEF22 SLC6A5 RP11-366M4.19 RP11-402P6.2 VN1R36P PLCH1 TRAV3 TRIM60P13 NPAP1P4 VN2R1P OR6B3 OR52N3P MGAM2 OR5BL1P TCP10L2 PAK3
C16orf78 FABP9 SCG2 KRT18P50 ANKRD66 OR2G6 ZNF646P1 OR1M1 THEMIS3P CACNG4 KRTAP10-7 FAM47A OR6C3 APCS USP17L7 IFNL3 NCR2 RP11-380D15.2 RUNX3 OR2AP1 MTND4P31 PASD1 CNTN2 TEKT1 MTND2P18
SPZ1 BMP6P1 FOXD4L5 OR5BB1P RP11-692E14.1 GOLGA8EP NXF2B SPATA31D3 SPATA31D4 RFPL3 RP11-501H19.2 GUCY2F KLK15 HDGFL1 GAS2L1P1 OR11H2 SPO11 OR4E1 OR8C1P SLC22A12 LILRA1 LIPT1P1 ABCD1P2 RNASEH2B OR2T6
PNPT1P2 CCR2 RP11-626K17.5 OR5T3 MTND3P13 SCGN AC018880.1 IFNA16 MARK2P13 RP11-179G8.1 USP17L27 USP17L28 USP17L29 USP17L30 OPN1MW3 RP11-534P19.1 KCNIP1 RP11-88L20.1 AC005255.6 FMO10P MTND1P28 ACTG1P22 FATE1 NIP7P1 PUDPP3
OR10G6 AC092638.1 GARIN3 SLC2A7 RP11-342M1.6 MTND5P35 MED15P8 PIGPP4 OR13A1 UGT2B29P RP11-768G3.1 AP000403.3 HIRAP1 RP11-282M24.1 NDUFS5P4 RP11-468N14.5 CLUHP11 RP11-170L3.7 AC136352.1 DUX4L18 SPATA31A6 SLC20A1P3 RP11-182E14.1 OR5M3 RP11-589N15.1
C1QL1P1 FTHL17 OR51L1 RP11-813B8.1 SAGE3P GLUD1P9 AC093063.2 OR5AC4P SLC34A1 OR14C36 TMPRSS11GP OR4F7P OR8A2P LONRF2P2 RP11-434H6.2 MTND4P5 OR7G2 GFRA4 OR6C75 DNAJB8 PABPC1P8 LYZL2 FAM24A CARTPT POTEA
RP11-399F4.1 POM121L3P IL17A RP11-334E6.4 TRIM60P15 RP11-50I19.1 RPL32P35 OR4Q1P TRPV5 FAM166AP6 RP11-358N4.6 RP4-591B8.3 OR1I1 CASR RP11-16P20.2 RP11-746P2.6 PPP1R2C MTND4P27 UBTFL1 PRAMEF34P RP11-126O22.9 POM121L1P REXO1L3P PRR35 IRF5P1
PIPOX LYPLA1P1 EI24P3 NPAP1P6 GTF2F2P2 FAM187B2P SLC10A2 AC090954.5 LA16C-60G3.6 ADAM2 PAWRP1 RP11-104C4.2 RNF152P1 OR5BR1P RP11-41L14.1 RP11-54P19.1 AKAP4 RPSAP68 PMEPA1 PPIAP17 SPATA31F2P VN2R3P RP11-548K12.5 MTND1P5 EIF4A3P1
